microRNA set: RP11-216F19.2
Species: Homo sapiens
Database: miEAA, NPInter mature

microRNAs (13):
- hsa-miR-144-3p
- hsa-miR-5688
- hsa-miR-212-5p
- hsa-miR-129-2-3p
- hsa-miR-129-5p
- hsa-miR-379-3p
- hsa-miR-142-3p
- hsa-miR-582-3p
- hsa-miR-340-5p
- hsa-miR-5590-3p
- hsa-miR-346
- hsa-miR-495-3p
- hsa-miR-211-3p
